extracellular matrix assembly
Homo sapiens, Harmonizome dataset GO Biological Process Annotations 2025

The aggregation, arrangement and bonding together of the extracellular matrix. (Gene Ontology, GO_0085029)

Link: http://amigo.geneontology.org/amigo/term/GO:0085029
Set type: biological process
Association: gene-biological process associations from curated gene annotations
Measurement: association by literature curation

Genes (19):
HAS2 QSOX1 PXDN MFAP4 HAS3 MYH11 EMILIN1 NTN4 GAS6 TGFB1 DDX18 ERLN GPM6B ATP7A EFEMP2 TNXB RAMP2 FBLN5 LTBP4
